Dandy-Walker Syndrome
Homo sapiens, Enrichr library GeDiPNet 2023

Set type: genes associated with a disease
Resource: http://gedipnet.bicnirrh.res.in/

Genes (113):
ARID1A, ARID1B, ARID2, ASXL1, ATP6V0A2, ATP6V1A, ATP6V1E1, B3GALNT2, B4GALT1, B4GAT1, B9D1, B9D2, BLTP1, BUB1, BUB1B, BUB3, C2CD3, CC2D2A, CCDC22, CEP120, CEP290, CEP55, CEP57, CHD7, CHN1,
COL4A1, CRPPA, CSPP1, DAG1, DHCR7, DOK7, DPF2, DPH1, DWS, DYNC2H1, DYNC2I1, DYNC2I2, EBP, EVC, EVC2, EXOC3L2, FGFR1, FKRP, FKTN, FLVCR2, FOXC1, FTO, GLI3, GPC3, GPC4,
HRAS, HYLS1, IFT80, ITPR1, KIAA0586, KIF7, KLHL7, KRAS, LARGE1, MAB21L1, MAGED2, MARK4, MKS1, MUSK, MYOD1, NID1, NPHP3, NRAS, NUP88, OFD1, PHGDH, PIEZO2, PIGN, PLG, PMM2,
POLR3A, POMGNT1, POMGNT2, POMK, POMT1, POMT2, PPP1CB, PSAT1, RAPSN, RNF113A, RPGRIP1, RPGRIP1L, RXYLT1, SEMA3E, SLC35A2, SMARCA4, SMARCB1, SMARCC2, SMARCE1, SMG9, SOX11, SOX4, SUFU, TBC1D24, TCTN2,
TMEM107, TMEM216, TMEM231, TMEM237, TMEM47, TMEM67, TRIP13, USP9X, WASHC5, WDPCP, WDR35, WDR81, WFS1
